Transcription factor: ZNF292 (zinc finger protein 292)
Species: Homo sapiens
Database: ChEA3 tissue library, retina
Content: genes co-expressed with the factor in samples of this tissue

Co-expressed genes (300):
FRYL, PHIP, CSRNP3, TET1, ZBTB37, BAZ2B, CHD7, TRDMT1, TTC21B, SLCO5A1, PCM1, RFX3, LCORL, RORB, N4BP2, ZEB2, NBEA, WDFY3, ADGRL3, ANKRD36, CENPC, RGS22, TRIM13, DST, ATM,
ATAD2B, ZNF704, AMER2, POU2F1, FOXP2, ZNF638, CNOT6L, ZBTB10, MED13L, ZNF678, SSBP2, ANKRD36C, N4BP2L2, TTC23L, ADGRV1, FAT3, MEIS1, RBM12B, THSD7A, SUGT1, ATF7IP, PRDM13, ADGRB3, ILDR2, ZNF644,
QTMAN, UBR5, ANKRD20A2P, FAM184B, ZNF385D, MON2, ACVR2A, TUT4, CREB1, MAGI1, ZNF141, RP11-1023L17.1, CNTLN, PTPRG, ZNF660, RASGEF1B, NHLRC2, ZNF484, HMBOX1, KALRN, ZMYM2, KANSL1L, SNX13, UBN2, HES5,
CPSF6, NIPBL, AKT3, ZNF454, ANKRD36B, ERCC6L2, ZNF250, LGR4, KIAA1958, SPICE1, ZNF608, KDM5A, LRP6, NRXN1, P2RY1, ANGPTL1, INO80D, PHF20L1, CNOT2, SHPRH, FBXW7, CEP97, STAG1, TMEM161B, RIF1,
ZSCAN23, PDS5B, ZNF354C, TRIM33, LHX9, PHF3, STXBP5L, LRRTM3, CLASP2, PGAP1, RP11-213G2.3, CRYBG3, TBL1XR1, ANKRD26, CCDC88A, DENND4C, SCYL3, ANKRD26P4, PAPOLG, USP37, PCF11, BDP1, ZNF654, IGSF9B, CROCCP3,
AC092835.2, XRN1, STON2, TET2, THAP12P2, EPC2, GTF2IRD2B, TOP2B, ADGRL2, HADHAP1, ARMC8, CNTRL, SRGAP3, CRB1, TRMT10B, GRIA4, PAN3, DCAF16, PTPN4, TTLL7, NR2C2, PBX1, ANGEL2, WDR33, EMSY,
RP11-768G7.1, NAA16, DPY19L2, HMX1, USP47, SP4, CEP162, GRIK2, BIRC6, RLF, PHF14, ACTG1P18, FZD3, FAHD2P1, MTHFD2L, HDAC9, RP11-183E9.2, DENND11, NEUROG2, SECISBP2, RP11-33B1.1, ST18, RSBN1, HMGB1P41, GRM8,
GXYLT1P3, CADPS, BBIP1, USP6NL, SPINK7, KMT2C, NKTR, PURG, ARHGEF26, PTPRZ1, ZEB1, ZBTB44, RP11-311B14.1, RPL17P19, FAM184A, MATR3, NRARP, SENP7, MAP3K4, ZC3H12C, CAND1, RP11-112L18.1, LFNG, AC092881.1, ZNF713,
GUSBP9, CARF, CXXC4, PROKR1, RP11-486G15.1, CDH12P2, PCDH9, STOX2, REPS1, RP11-342L8.2, BHLHE22, ASH1L, AC073109.2, RP1-28C20.1, ACVR2B, PCDHB19P, PTPRQ, HDAC4, NAT8, RP11-606P2.1, RP11-598O12.1, PCDHB3, ZNF197, RIPOR2, GADD45G,
PRRT4, SAMTOR, CH17-64J14.4, PSAPL1, HFM1, AP000889.1, RP11-759A9.2, RP11-295P9.13, MTCL3, RP11-174C7.3, ZFP62, PGBD4P3, ZNF518A, FBXO38, SEPSECS, SACS, MPPED2, PTBP2, ELF2, CTB-179I1.1, FUT9, YAF2, STAG3, LRRC7, COL6A6,
TDRD6, SP3, RP11-131K17.1, SEC22A, MPHOSPH9, HECTD2, ANKS1B, RPL12P30, CLVS1, NSD1, ZNF596, TAS2R64P, DENND1B, CTB-179I1.2, KIF27, ZXDC, RP11-648L3.1, SNAPC3, GLCCI1, RSF1, RP11-203L2.3, IFNK, SORCS1, KCNA3, KRIT1,
PUM1, EPHB2, RP11-428L21.2, USP34, FAM117B, NSUN6, GRIP1, RPL7L1P8, ZDHHC21, PCDHGB9P, MEGF10, BACH2, SNX18P4, PLCL2, AGO4, ARID4B, CFL1P7, PTAR1, NRCAM, ST13P20, NSD3, RIMBP3C, GJE1, RP11-204M4.1, GPATCH2
